Compound: fipexide
Species: Homo sapiens
Database: DSigDB
Evidence: ChEMBL activity

Targets (4):
- CYP2C19 (cytochrome P450 family 2 subfamily C member 19): AC50 5011.87 nM; Potency 5011.9 nM
- CYP3A4 (cytochrome P450 family 3 subfamily A member 4): Potency 631.0 nM; AC50 630.96 nM
- CYP2D6 (cytochrome P450 family 2 subfamily D member 6 (gene/pseudogene)): AC50 199.53 nM; Potency 199.5 nM
- CYP1A2 (cytochrome P450 family 1 subfamily A member 2): AC50 5011.87 nM
